# PFKFB2

Organism: Homo sapiens
Source: miEAA, NPInter precursor

microRNAs (4):
- hsa-mir-181c
- hsa-mir-181d
- hsa-mir-196a-2
- hsa-mir-98
